# synovitis

Organism: Rattus norvegicus
Source: Rat Genome Database disease ontology annotations
Evidence codes: ISO sequence orthology

A connective tissue disease that results in inflammation located in synovial membrane that lines a synovial joint which causes pain and swelling.

Genes annotated directly (6):
- Col2a1 (collagen type II alpha 1 chain): ISO from CTD PMID:25194622
- Mrtfb (myocardin related transcription factor B): ISO from ClinVar PMID:25741868
- Pomc (proopiomelanocortin): ISO from CTD PMID:8035395
- Pstpip1 (proline-serine-threonine phosphatase-interacting protein 1): ISO from ClinVar PMID:28492532
- RT1-M5 (RT1 class Ib, locus M5): susceptibility, ISO PMID:12889998
- Tnfrsf13b (TNF receptor superfamily member 13B): ISO from ClinVar PMID:16007086

Further genes annotated to more specific terms (3):
Hnf1b Nod2 Prg4

Identifier: DOID:2703
Synonyms: synovial hypertrophies; Synovial Hypertrophy; Synovial Thickening; synovitides
Parent terms: is a arthropathy; is a connective tissue disease
Child terms with annotated genes: Blau syndrome (1); camptodactyly-arthropathy-coxa vara-pericarditis syndrome (1); tenosynovial giant cell tumor (1)
